Organism: Homo sapiens
Source: DGIdb

Targets (16):
- KCNH2 (potassium voltage-gated channel subfamily H member 2): DTC
- POLH (DNA polymerase eta): DTC
- HSPA5 (heat shock protein family A (Hsp70) member 5): DTC
- HSD17B10 (hydroxysteroid 17-beta dehydrogenase 10): DTC
- PAX2 (paired box 2): NCI
- EGFR (epidermal growth factor receptor): inhibitor; GuideToPharmacology
- BAZ2B (bromodomain adjacent to zinc finger domain 2B): DTC
- CBX1 (chromobox 1): DTC
- JAK2 (Janus kinase 2): DTC
- CYP1A2 (cytochrome P450 family 1 subfamily A member 2): DTC
- HIF1A (hypoxia inducible factor 1 subunit alpha): DTC
- CYP3A4 (cytochrome P450 family 3 subfamily A member 4): DTC
- KDM4E (lysine demethylase 4E): DTC
- GMNN (geminin DNA replication inhibitor): DTC
- EHMT2 (euchromatic histone lysine methyltransferase 2): DTC
- RECQL (RecQ like helicase): DTC

Compound: AG 490
